hsa-miR-660
Homo sapiens, Harmonizome dataset TargetScan Predicted Nonconserved microRNA Targets

microRNA 660. microRNAs (miRNAs) are short (20-24 nt) non-coding RNAs that are involved in post-transcriptional regulation of gene expression in multicellular organisms by affecting both the stability and translation of mRNAs. miRNAs are transcribed by RNA polymerase II as part of capped and polyadenylated primary transcripts (pri-miRNAs) that can be either protein-coding or non-coding. The primary transcript is cleaved by the Drosha ribonuclease III enzyme to produce an approximately 70-nt stem-loop precursor miRNA (pre-miRNA), which is further cleaved by the cytoplasmic Dicer ribonuclease to generate the mature miRNA and antisense miRNA star (miRNA*) products. The mature miRNA is incorporated into a RNA-induced silencing complex (RISC), which recognizes target mRNAs through imperfect base pairing with the miRNA and most commonly results in translational inhibition or destabilization of the target mRNA. The RefSeq represents the predicted microRNA stem-loop. [provided by RefSeq, Sep 2009] (NCBI Entrez Gene Database, 724030)

Link: http://www.targetscan.org/cgi-bin/targetscan/vert_70/targetscan.cgi?mirg=hsa-miR-660
Set type: microRNA
Association: target gene-microRNA associations predicted using nonconserved miRNA seed sequences
Measurement: association by computational motif search

Genes (243):
TPD52L2, ANAPC5, LEPR, CYP4V2, SLC46A3, SLC10A7, RHOH, FOLH1B, MED8, VPS13B, ZNF326, MOCS2, AKNAD1, AOC3, SEC22C, NRCAM, YWHAH, LIMCH1, OR12D3, FOLH1, TPP2, CD8A, TFCP2, GORASP1, OBI1,
IFT57, DCAF12, RBBP6, NUFIP1, ERAP1, TCP11L2, ALPK1, FAM180A, POFUT3, ZHX1, PKLR, LAMC2, FABP2, STMP1, ARMCX3, GCOM1, KBTBD8, COG6, VDAC1, PHF14, SIM1, POLR2M, ITGA4, A4GNT, PPP6R3,
ZNF260, KLK2, FERMT1, SAA1, PAG1, GALNT7, AFF3, OTOR, IL10RA, HOXD1, HIF1A, KRT38, MTSS1, TMEM163, DNAJB7, LARP1B, FKBP14, YTHDF1, C9, PFDN4, YAF2, GSDMC, C2orf69, SMN2, ZFYVE9,
SMN1, CDR2L, CLIC2, DNTT, CAMK2D, ZNF24, UPB1, SLC9A2, ZNF365, DST, LRIG2, EDA2R, TRAF6, CNGA3, OPA1, CARHSP1, RPL36A, HDX, PCDHA9, WDR36, AIFM1, ZNF41, MYH15, USP46, GPANK1,
EPAS1, LYRM7, TTC39C, EHHADH, LIMS1, UCHL5, KLHL14, WDR41, PGBD3, ABCD2, MIPOL1, CLEC3A, ANKRD13A, MINAR1, PBLD, LRRC25, CBLN2, SH3TC1, ZBTB1, LYLDT1, TK2, GDA, SCG3, VPREB3, FLAD1,
PCDH1, CERS2, SENP7, SDC2, CD177, MINDY4, TRPC3, CNKSR3, ADM, MARCHF3, KERA, HSD17B11, UNC79, CLGN, CCN4, MPC2, CSGALNACT2, L3MBTL1, ITGA1, PRG2, SP100, LOX, APP, HUNK, UBAP1,
NET1, NPTN, PXDN, ZFP90, RMDN1, AKR1D1, PDCD2, NPAT, HCAR1, ZNF737, AASS, DHX29, TMEM41B, CCNI2, GORAB, OVOL1, INSYN2A, BCL2, CEACAM7, DLL1, LIX1, PGLYRP4, PRR23A, MAU2, SMYD1,
ZNF480, TSGA10, SPON1, CAPN14, TRARG1, TRDN, EYA4, HIP1, PGM3, CEP63, SDC4, EBAG9, APLF, PIKFYVE, DNAI4, TAF9, GIT2, KNOP1, ZNF226, UBE2D3, RAB33B, AKAP9, SATB2, ME3, MGARP,
NECAP1, BZW1, BTF3L4, NEDD4, LYPLA1, CHP2, ENKUR, ARL1, KPNA4, NDST3, E2F3, LMTK2, HSD17B6, ZBTB43, ACTRT3, CABS1, FREM1, CEP350, ZNF805, GLG1, GNA14, NOTO, HECA, EIF3F, C9orf40,
SLC33A1, SHC3, TTC32, QPRT, PCSK2, EMCN, CMBL, GOSR2, WNT5B, STIM2, TYRP1, NAPG, SLC8A1, SPAG9, MAGI1, DAP3, GABRA6, DHRS13
